# pad (poils au dos)

Organism: Drosophila melanogaster
Source: TFLink, small- and large-scale evidence

Targets (31):
emc 18w Kap3 CG9331 TAF1C-like 18w-RA Calx Mctp Coa8 nolo Hsp68 SMC1 Imp Jabba tsh Tdg RpS3A ci CG31619-RB CG4025 beat-Ia Pur-alpha Vsx2 CG5273 Mtr4
Sh3beta Dscam1 beat-Ia-RA Thd1-RA zfh2 CG11629
